Organism: Rattus norvegicus
Source: Alliance of Genome Resources disease annotations
Evidence codes: IEA electronic annotation

Associated genes (1):
- Hells (helicase, lymphoid specific): implicated via orthology, IEA based on HELLS (Hsa)

Disease: immunodeficiency-centromeric instability-facial anomalies syndrome 4
An immunodeficiency-centromeric instability-facial anomalies syndrome characterized by autosomal recessive inheritance, recurrent infections in childhood and variable dysmorphic facial features that has material basis in homozygous or compound heterozygous mutation in the HELLS gene on chromosome 10q23.
Identifier: DOID:0090011
Synonyms: HELLS-RELATED CONDITION; ICF4; ICF syndrome 4
Parent terms: is a immunodeficiency-centromeric instability-facial anomalies syndrome
